Organism: Mus musculus
Source: Mouse Genome Informatics, Mammalian Phenotype annotations of single-gene genotypes

Genes whose perturbation gives this phenotype (9):
- Tnn (tenascin N): Tnn<tm1b(KOMP)Wtsi>/Tnn<tm1b(KOMP)Wtsi> PMID:33552067
- Fam20c (FAM20C, golgi associated secretory pathway kinase): Fam20c<tm1Lex>/Fam20c<tm1Lex> PMID:22732358
- Smpd3 (sphingomyelin phosphodiesterase 3, neutral): Smpd3<fro>/Smpd3<fro> PMID:16025116
- 4930453N24Rik (RIKEN cDNA 4930453N24 gene): 4930453N24Rik<din>/4930453N24Rik<din> PMID:8830097
- Sp3 (trans-acting transcription factor 3): Sp3<tm1Sus>/Sp3<tm1Sus> PMID:10675334
- Pax9 (paired box 9): Pax9<tm1Hpt>/Pax9<tm1Rbal> PMID:16236760
- Notum (notum palmitoleoyl-protein carboxylesterase): Notum<Gt(OST172035)Lex>/Notum<Gt(OST172035)Lex> PMID:26926082
- Dmp1 (dentin matrix protein 1): Dmp1<tm1Mis>/Dmp1<tm1Mis> PMID:14966118
- Agpat2 (1-acylglycerol-3-phosphate O-acyltransferase 2): Agpat2<Gt(OST438470)Lex>/Agpat2<Gt(OST438470)Lex> PMID:21051554

Further genes annotated to more specific terms (12):
- Csf1 (colony stimulating factor 1 (macrophage))
- Dspp (dentin sialophosphoprotein)
- Bcl11b (B cell leukemia/lymphoma 11B)
- Alpl (alkaline phosphatase, liver/bone/kidney)
- Ostm1 (osteopetrosis associated transmembrane protein 1)
- Ssu2 (ssu-2 homolog)
- Col1a1 (collagen, type I, alpha 1)
- Postn (periostin, osteoblast specific factor)
- Irx1 (Iroquois homeobox 1)
- Wnt10a (WNT family member 10A)
- Cpne7 (copine VII)
- Tcirg1 (T cell, immune regulator 1, ATPase, H+ transporting, lysosomal V0 protein A3)

Phenotype: abnormal dentin development
any anomaly in the process whose specific outcome is the formation of dentin, the hard portion of the tooth surrounding the pulp, covered by enamel on the crown and cementum on the root; dentinogenesis begins prior to enamel formation and is initiated by the odontoblasts of the dental pulp; dentin is derived from the dental papilla of the tooth germ; after apposition of predentin and maturation into dentin, the cell bodies of the odontoblasts remain in the pulp inside the tooth, along its outer wall; unlike enamel, dentin continues to form throughout life and can be initiated in response to stimuli, such as tooth decay or attrition
Identifier: MP:0030542
Synonyms: abnormal dentin formation; abnormal dentine development; abnormal dentine formation; abnormal dentinogenesis
Parent terms: is a abnormal tooth development; is a abnormal dentin morphology
Child terms with annotated genes: abnormal dentin mineralization (9); abnormal odontoblast morphology (7); abnormal predentin morphology (5)
